# positive regulation of inhibitory postsynaptic potential

Organism: Canis lupus familiaris
Source: Gene Ontology annotations
Aspect: biological process
Evidence codes: IEA electronic annotation

Any process that activates or increases the frequency, rate or extent of inhibitory postsynaptic potential (IPSP). IPSP is a temporary decrease in postsynaptic membrane potential due to the flow of negatively charged ions into the postsynaptic cell. The flow of ions that causes an IPSP is an inhibitory postsynaptic current (IPSC) and makes it more difficult for the neuron to fire an action potential.

Genes annotated directly (1):
- NLGN2 (neuroligin 2): involved in, IEA

Identifier: GO:0097151
Synonyms: positive regulation of inhibitory post-synaptic membrane potential; positive regulation of IPSP
Parent terms: is a positive regulation of nervous system process; is a modulation of inhibitory postsynaptic potential
Regulates: positively regulates inhibitory postsynaptic potential
